Organism: Mus musculus
Source: Alliance of Genome Resources curated wild-type expression
Aspect: anatomical structure
Further genes annotated only to more specific terms: 522

Genes expressed here (6):
- Sox9 (SRY (sex determining region Y)-box 9): (TS20, RNA in situ) PMID:9755172
- Sox6 (SRY (sex determining region Y)-box 6): (TS20, RNA in situ) PMID:9755172
- Sox8 (SRY (sex determining region Y)-box 8): (TS24, knock-in reporter) PMID:11564878
- Col2a1 (collagen, type II, alpha 1): (TS20, RNA in situ) PMID:9755172
- Sox5 (SRY (sex determining region Y)-box 5): (TS20, RNA in situ) PMID:9755172
- Foxc2 (forkhead box C2): (TS21, RNA in situ) PMID:8325367

Structure: sensory organ cartilage
Identifier: EMAPA:35978
Parent terms: is a cartilage; part of sensory organ
Child terms with annotated genes: Meckel's cartilage (484); otic cartilage (9); pinna cartilage (3); nasal cartilage (51)
